ZBTB2 (zinc finger and BTB domain containing 2)
Homo sapiens, ChEA3 tissue library, brain

Content: genes co-expressed with the factor in samples of this tissue

Co-expressed genes (300):
MC4R, BTF3P14, RPL31P15, OR5BB1P, OR5D16, HHAT, RP11-630D6.1, GLYATL1P4, DCST1, RP11-1275J23.3, RP11-463M14.1, GNPDA1, KRTAP5-10, RPL3, MYL6P1, CWF19L1, SMIM18, IL7, OSBPL9P4, OR51K1P, GLYATL1B, DYRK2, TAF7L, CFAP144, CAPRIN1,
TRIB1, AP004289.1, CYP2AB1P, SPINK13, AC009948.7, XXCOS-LUCA11.5, PIP5K1P2, HSPE1-MOB4, PSG7, KCNJ13, TMPRSS5, SCFD1, RP11-476B13.2, RP11-115A15.2, MTND4P26, RP11-744K17.8, KLF8P1, BFSP1, RP11-732A19.1, DUX4L46, AKIRIN1P2, ENO1P2, RPL7P40, CPSF3, RP11-85D18.1,
COMMD3-BMI1, SIRAL1, EZH2, TFAP2C, TRA2B, SRSF10, RPL7, ZNF177, NXN, GOLPH3, VEZF1, ARIH2OS, MCTS1, SIN3A, FASTKD3, CFAP45, TSPYL5, XRN2, SPATA16, UNC93B5, SUMO2P3, TMEM216, ECI2, ZNF213, H3-3B,
RPLP0, ZSWIM5P2, SHQ1, AGO1, DGKZP1, TXNRD1, OR1G1, USP39, GPR75-ASB3, RP11-212F11.1, COPS5P1, OOEP, PCNA, SHB, MRPL32, GZMH, ZNF844, NANOGP9, DDX5, RP1-302G2.5, ZBTB33, APEX1, KIF2C, RND3, MYBL2,
FTSJ3, BOLL, RCC2P8, RPS3, NPM1, HMGB3P30, IFT74, FAM186B, BUD31P1, RBM48P1, ZNF462, TNFRSF17, STARP1, MRPL16, RACK1, SOX11, RBBP6, NONO, DACH1, GTPBP4, TBC1D32, RPL34P3, MYO5C, RP11-416K24.1, RP11-438L7.3,
SSRP1, BDH2P1, LMNB1, C19orf53, RP11-322D14.1, AL691477.1, RP11-1348G14.6, DPPA2P2, FAM91A1, KIF22, SRSF3, NF1P12, BCL11B, RPS15A, TUBB4BP2, HMGN2, RHNO1, ZNF559, CTB-179I1.2, ZFRP1, ALKBH1, TAS2R6P, RAN, PSMG2, FAHD2P1,
CCNB1IP1P1, HDAC2, RFX7, PSMC3, FER, MT4, PRPF38A, RPL32P31, RGR, ILF2, RRAGB, RP11-126O22.7, SUPT16H, USP41P, LPCAT3, CENPW, RHEBP2, KATNBL1P4, HNRNPA2B1, NME1, TMEM123, MRPS35, RAI14, MELK, CCT6A,
EIF3L, VRK1, NCAPD2, EEF1A1, RPL30, WFDC12, TROAP, LARS1, RRM2, OR7E140P, UBE2SP2, PSMA4, RPL5, BEND3, C3orf52, CHEK1, C11orf21, RP11-466F5.4, HMGB1, SHPK, PTPN12, CFAP184, FLAD1, GID8, IGF2BP3,
VENTXP4, H2AZ1, TLX3, NDST2, RCOR1, CKS2, DYNLT1, MAD2L2, CCT3, UBE2G1, HMGB2, AC097359.2, RP11-24H1.1, SMIM22, SCNM1, THOC1, SNCAIP, USP3, DHFR, WDR62, EIF3E, HNRNPR, RAET1G, CDC123, MYF6,
MAPRE1, RPL27AP8, CEACAM6, BMS1P4, NEUROG2, MOSPD1, TBCCD1, XKRYP6, RP11-72M10.4, AHCY, SLC16A1, AC017079.4, MFNG, EYA3, RBBP7, PSMA1, TUBB3P1, RP11-298I3.5, GPR161, OCIAD2, H3-4, SH3GL1P2, XDH, CENPN, ATAD2,
DESI2, NCAPG2, PHTF2, ST20-MTHFS, RPL21, MRPL15P1, RNF113A, BCL11A, SERPINH1P1, FOXO1B, HNRNPC, DLEU1, SLC34A1, TMED4, CHD7, ABHD17AP4, RP11-488L18.4, SMAD3, FDFT1, TCF3, EFS, TMEM97, RP11-193H5.8, ZNF830, MYL12A,
SPANXD, RPS21P1, NIP7, RCC2, CDCA7L, TRIP13, TAF7, DDX21, TMEM87B, DNAJB13, RPS5, HNRNPF, YTHDF2, RP5-859M6.1, NNT, ZNF491, RP11-349N19.2, SMIM15, MTCO1P42, EIF3H, TUBB, SNX2, XRCC6P4, TLR3, FADS1
